# LA3+

Organism: Homo sapiens
Source: DGIdb

Targets (11):
- PKD2L1 (polycystin 2 like 1, transient receptor potential cation channel): blocker; GuideToPharmacology
- TRPC1 (transient receptor potential cation channel subfamily C member 1): blocker; GuideToPharmacology
- TRPC3 (transient receptor potential cation channel subfamily C member 3): blocker; GuideToPharmacology
- TRPC4 (transient receptor potential cation channel subfamily C member 4): activator, blocker; GuideToPharmacology
- TRPC5 (transient receptor potential cation channel subfamily C member 5): activator; GuideToPharmacology
- TRPC6 (transient receptor potential cation channel subfamily C member 6): blocker; GuideToPharmacology
- TRPM3 (transient receptor potential cation channel subfamily M member 3): blocker; GuideToPharmacology
- TRPM8 (transient receptor potential cation channel subfamily M member 8): blocker; GuideToPharmacology
- TRPV2 (transient receptor potential cation channel subfamily V member 2): blocker; GuideToPharmacology
- TRPV4 (transient receptor potential cation channel subfamily V member 4): blocker; GuideToPharmacology
- TRPV6 (transient receptor potential cation channel subfamily V member 6): blocker; GuideToPharmacology
